# hypogonadotropic hypogonadism 17 with or without anosmia

Organism: Rattus norvegicus
Source: Alliance of Genome Resources disease annotations
Evidence codes: IEA electronic annotation

A hypogonadotropic hypogonadism that has material basis in heterozygous mutation in the SPRY4 gene on chromosome 5q31, sometimes in association with mutations in other genes.

Associated genes (1):
- Spry4 (sprouty RTK signaling antagonist 4): implicated via orthology, IEA based on SPRY4 (Hsa)

Identifier: DOID:0090079
Synonyms: HH17; SPRY4-related condition
Parent terms: is a autosomal dominant disease; is a hypogonadotropic hypogonadism; is a Olfaction Disorders
